nuclear transcription factor complex
Homo sapiens, miEAA, miRPathDB GO Cellular component mature

microRNAs (23):
hsa-miR-101-3p, hsa-miR-138-5p, hsa-miR-139-5p, hsa-miR-141-3p, hsa-miR-145-5p, hsa-miR-155-5p, hsa-miR-15a-5p, hsa-miR-17-5p, hsa-miR-18a-5p, hsa-miR-193b-3p, hsa-miR-199a-5p, hsa-miR-199b-5p, hsa-miR-200a-3p, hsa-miR-200b-3p, hsa-miR-205-5p, hsa-miR-221-3p, hsa-miR-29b-1-5p, hsa-miR-30a-5p, hsa-miR-34a-5p, hsa-miR-548av-3p, hsa-miR-548g-3p, hsa-miR-615-3p, hsa-miR-935
